Mucopolysaccharidosis type 6, rapidly progressing ORPHA:276212
Homo sapiens, Enrichr library Orphanet Augmented 2021

Set type: genes associated with a disease
Resource: http://www.orphadata.org/

Genes (101):
ABL2, ACSL4, ADAM10, ALPK2, ANTXR2, AP3B1, ARHGAP31, ARSB, ASAP1, ATP10D, BCAT1, BST1, CCDC88A, CEP170, CEP170P1, CHSY1, COL8A2, COLGALT1, CORO1C, CSGALNACT2, DENND5A, DHRSX, DISC1, DPYSL2, DRAM1,
EMILIN2, EPG5, FBN2, FMNL3, FNDC3B, GIT2, GLB1, GLIPR1, GNB4, GNS, HEG1, HEXA, HLX, HPS5, HTR7P1, HYCC1, IFFO1, IGF2R, IKBIP, INSYN2B, ITGA11, ITGA5, ITGB3, ITPRIP, LACTB,
LHFPL2, LIX1L, LOXL3, MANBA, MRAS, NEK6, OSTM1, P3H1, PDCD1LG2, PKD2, PLA2G15, PLAUR, PLOD1, PLXND1, PRCP, PTPN9, PTX3, QKI, RAB42, RBMS1, RECK, RFLNB, RIC1, RP2, SEC23A,
SEC24D, SGTB, SH2B3, SIRPA, SLC36A1, SLC9A7P1, SOAT1, SSH1, ST3GAL2, STX2, SUSD1, TANGO6, TCP11L1, TGFBR1, TLN1, TLR4, TMEM106A, TMPPE, TMX3, TNFAIP6, TRAM2, TRPV2, UGGT1, VIM, ZEB2,
ZNF804A
